Organism: Mus musculus
Source: Alliance of Genome Resources curated wild-type expression
Aspect: anatomical structure

Genes expressed here (1):
- Stc1 (stanniocalcin 1): (TS23, RNA in situ) PMID:11691643

Structure: hindlimb digit 2 metatarsal-phalangeal joint
Identifier: EMAPA:26442
Parent terms: is a metatarsal-phalangeal joint; part of hindlimb digit 2
